Organism: Mus musculus
Source: DoRothEA
Confidence scale: A (highest, curated) to E (lowest, predicted from motifs or co-expression)

Confidence B, negative mode of regulation (14):
- Ar (androgen receptor)
- Cdh1 (cadherin 1)
- Lamc2 (laminin, gamma 2)
- Slc25a10 (solute carrier family 25 (mitochondrial carrier, dicarboxylate transporter), member 10)
- Csrp1 (cysteine and glycine-rich protein 1)
- Lad1 (ladinin)
- Flna (filamin, alpha)
- Pxn (paxillin)
- Pkp3 (plakophilin 3)
- Phldb1 (pleckstrin homology like domain, family B, member 1)
- Tecr (trans-2,3-enoyl-CoA reductase)
- Itgb4 (integrin beta 4)
- Grhl2 (grainyhead like transcription factor 2)
- Itgb1 (integrin beta 1 (fibronectin receptor beta))

Transcription factor: Zeb1 (zinc finger E-box binding homeobox 1)
